Organism: Mus musculus
Source: Mouse Genome Informatics, Mammalian Phenotype annotations of single-gene genotypes

Genes whose perturbation gives this phenotype (1):
- Ascl1 (achaete-scute family bHLH transcription factor 1): Ascl1<tm1And>/Ascl1<tm1And> PMID:10952889

Phenotype: absent pulmonary neuroendocrine bodies
absence of the corpuscular, organoid structures composed of PNECs, found as distinctive innervated clusters only within intrapulmonary airways, where they appear concentrated at airway branch points; NEBs reach from the basement membrane to the airway lumen and are thought to function as oxygen sensors
Identifier: MP:0010921
Synonyms: absent NEBs; absent pulmonary neuroepithelial bodies
Parent terms: is a abnormal pulmonary neuroendocrine body morphology
